AMN (Homo sapiens): relations recorded in curated interaction databases

AMN interacts with CUBN (IntAct) [PMID 30523278]; STAMBP (IntAct/BioGRID/HPRD) [PMID 16730941].
AMN is affected by calcium(2+) (IntAct) [PMID 14576052, 14681455, 30523278].
AMN is in a complex with CUBN (IntAct/CORUM) [PMID 14576052, 14681455, 30523278].